Organism: Drosophila melanogaster
Source: FlyEnrichr library GO Biological Process GeneRIF
Set type: genes linked to the term through PubMed papers that mention both

Genes (17):
Atg5 Atg7 Egfr ey Graf htl InR Lkb1 ninaE PIP4K Rab1 Rab5 rst Sac1 sau sky mTor

Gene set: phosphatidylinositol metabolic process (GO:0046488)
